Organism: Homo sapiens
Source: HGNC gene groups

Members (2):
- SLC67A1
- SLC67A2

Gene group: Solute carrier family 67 (SLC67)
Identifier: HGNC group 2275
Parent terms: subgroup of Solute carrier families (SLC)
